Organism: Homo sapiens
Source: ChEA3 tissue library, osteoblast
Content: genes co-expressed with the factor in samples of this tissue

Co-expressed genes (300):
SMYD1, SFRP5, AVPR2, MYL1, POU4F1, ELAVL2, MEPE, TAC3, ASB5, PAX7, WT1, ACTC1, LHX6, GATA5, DUSP9, AC006548.26, AC073464.11, AP000362.1, CASP1P1, CH17-60O17.1, CH17-60O17.4, CTD-2272G21.1, CTD-2526L21.2, CTD-2587H24.4, CTD-2651B20.2,
DUX4L10, DUX4L11, DUX4L14, DUX4L15, ENSAP3, FAM8A3P, FGFR1OP2P1, GKN3P, HBZ, HMGB1P29, IGHV3-79, IGLV3-29, IGLV7-46, KRTAP8-2P, MGAT2P1, MRPL50P1, MTCO2P4, MYCLP2, NCOR1P3, OR8S21P, PPP1R2P5, RP11-1149M3.2, RP11-130N24.2, RP11-16F15.4, RP11-179A10.3,
RP11-197B12.1, RP11-294C11.11, RP11-300I6.5, RP11-366M4.14, RP11-432M8.19, RP11-544M22.3, RP11-636N17.1, RP11-983G14.2, RP4-607J2.1, RPP40P2, SSR1P2, TRBV12-2, TRIM43CP, UGT1A5, UNCX, USP17L12, USP17L21, VDAC1P12, VN1R91P, CYP4F32P, IGHV3-42, LA16C-349E11.1, MAGEB2, PPP1R26P3, RP1-66C13.4,
RP11-294C11.3, RP11-408E5.4, TRIM51BP, GAGE12C, GAGE12D, RPL7P3, MYOD1, SHD, VGLL2, OR10R3P, IRS4, MYF5, RP6-24A23.6, C6orf15, MYH7, RP1-302G2.5, NCAPGP2, GPR179, MYMK, RP11-320N7.1, GABRA3, AC006022.4, AF238380.8, FAM166AP1, FGF4,
FIGLA, IL6RP1, MS4A13, OR7E83P, RP11-230C9.1, RP5-1100H13.3, RP5-831C21.1, SPIC, TRIM49D1, YY1P1, TNNI1, XAGE1A, BECN2, F13A1, RAPSN, CHRND, FNDC5, MSTN, L1CAM, KCNH2, BPIFA1, GZMB, MYL11, LBX1, UTF1,
MYL2, NPY5R, CDH15, ADGRA1, NKX2-1, ALPK3, CIR1P2, MYBPC1, NGFR, NOP56P2, MYOG, PAGE2, HOXB8, TCF15, SOX8, HOXB6, KCNQ2, OR2W3, CAMKV, MAGEB6, CHRNA1, NRAP, HOXB5, PRAME, CDX2,
MNX1, CKM, KLHL41, MMP9, WNT3A, BEND4, SGCA, TNNT2, SBK2, EPHA7, ACTA1, UTS2R, MYO18B, MAPK15, MYO3A, SOX21, PRRT4, NKX2-4, MB, FOXD3, RP11-775A1.2, CAV3, MYF6, CT45A10, KLK8,
NNAT, SAGE1, RP11-723C11.2, TNFRSF13C, DUSP13B, NES, HOXB9, FLT4, IGFBPL1, PRR35, CBFA2T3, DUX4L13, GH2, IGHVII-65-1, HOXB3, SP9, XIRP2, HS3ST5, HMX1, AMH, VASH2, FITM1, KLHL40, TNNC1, MYBPH,
NKX1-2, ARPP21, FXYD6, MAGEA2, JPH1, GATA4, GALNT13, CHRNG, ELMOD1, MAGEA1, ACTB, PAGE5, CHRNA4, PITX3, MGAT5B, GATM, TRIM58, BMP7, FAM163B, HOOK1, ARHGAP4, MUSK, AC079987.2, RP13-26D14.2, TRGV2,
RBFOX1, TP73, GABRQ, LTK, MAGEA4, GPC2, NKX3-2, MEGF10, LHX1, RP11-551L14.8, FGFR4, ILF3, LAD1, MPO, TNNT3, RASGRF1, RP1-85D24.1, EN2, DOK7, MYCL, PRF1, PRDM13, NWD2, COX6A2, NCAM1,
SFTA3, CHRNB1, LYPD6, CA2, LRRC17, TBX20, CYP4F22, TRIM55, LIN28B, BSN, KCNJ4, NUP210P1, RP11-169D4.4, RPL23AP28, CRPP1, RP11-641A6.8, DLL1, QRFPR, TMEM229A, FOLR1, IGKV1OR-2, HAND1, GNAZ, FRMPD1, SMPX,
COBL, GBX1, RP11-415I12.2, OR4F4, OR2T8, NKAIN4, BHLHE23, CARD18, GRPEL2P3, IGHV7-81, IGLC3, OR2AT2P, OR7E163P, RP11-273P3.1, RP11-63E5.1, SCGB1C1, TRDV2, SLC35F1, FXYD6-FXYD2, VSIG2, POLE, CTD-2318O12.1, MATK, MEIOB, PDX1

Transcription factor: OLIG2 (oligodendrocyte transcription factor 2)
